GO term: viral translational frameshifting
Species: Bos taurus
Database: Gene Ontology annotations
Description: A process which occurs during viral translation, which involves a translational recoding mechanism called programmed ribosomal frameshifting. This causes the ribosome to alter its reading of the mRNA to an a different open reading frame to produce alternate viral proteins.
Identifier: GO:0075523
Synonyms: ribosomal frameshifting involved in viral translation
Parent terms: is a viral process; part of viral translation
Aspect: biological process
Evidence codes: IBA biological aspect of ancestor; IEA electronic annotation; ISS sequence or structural similarity

Genes annotated directly (1):
- SHFL (shiftless antiviral inhibitor of ribosomal frameshifting): involved in, ISS; IBA; IEA
